primary autosomal recessive microcephaly 16
Rattus norvegicus, Alliance of Genome Resources disease annotations

A primary autosomal recessive microcephaly that has material basis in homozygous or compound heterozygous mutation in the ANKLE2 gene on chromosome 12q24.

Identifier: DOID:0070289
Synonyms: ANKLE2-RELATED CONDITION; MCPH16
Parent terms: is a autosomal recessive primary microcephaly
Evidence codes: IEA electronic annotation

Associated genes (1):
- Ankle2 (ankyrin repeat and LEM domain containing 2): implicated via orthology, IEA based on ANKLE2 (Hsa), Ankle2 (Dme), ankle2 (Dre)
